paroxysmal nocturnal hemoglobinuria
Caenorhabditis elegans, Alliance of Genome Resources disease annotations

An acquired hemolytic anemia that is characterized by abdominal pain, hematuria, esophageal dysmotility and thrombosis, has material basis in defect in the cell membrane glycosyl phosphatidylinositols that protect red blood cells from the innate complement immune system.

Identifier: DOID:0060284
Synonyms: cold paroxysmal hemoglobinuria; Marchiafava Micheli Syndrome; paroxysmal hemoglobinuria
Parent terms: is a myelodysplastic syndrome; is a hemoglobinuria
Evidence codes: IEA electronic annotation

Associated genes (2):
- piga-1 (PIGA GPI anchor biosynthesis domain-containing protein): implicated via orthology, IEA based on PIGA (Hsa), SPT14 (Sce)
- pigt-1 (Phosphatidylinositol glycan, class T): implicated via orthology, IEA based on PIGT (Hsa)
